Transcription factor: DLX5 (distal-less homeobox 5)
Species: Homo sapiens
Database: ChEA3, GTEx co-expression library
Content: the 300 genes whose expression follows the factor's most closely across GTEx samples

Co-expressed genes (300):
WFDC5, ACER1, LY6G6C, THEM5, KRTDAP, TINCR, SDR9C7, ALOX12B, DMKN, ALOXE3, BPIFC, SERPINA12, HS3ST6, NIPAL4, LINC02247, KRT80, ABCA12, GJB4, RNF227, CTNNBIP1, KLC3, POU2F3, ADGRF2P, SBSN, LIPM,
RDH12, EFNA3, GATA3, POF1B, TGM5, GJB3, CASP14, NKPD1, LYPD5, AADACL2, KCNK7, KRT10, TMEM45A, DEGS1, TUFT1, TMPRSS13, PSAPL1, ADGRF4, KPLCE, LORICRIN, SERPINB7, GSDMA, DSC1, ELOVL4, ASPRV1,
GAN, CDSN, CLEC2A, DSG1, KLK5, KPRP, KRT1, LGALSL, IL37, LGALS7, CALML5, CLDN1, TLCD3A, BLMH, RNF39, UNC93A, ABHD12B, IL20RA, SLC39A2, FOXN1, DLX3, XKRX, ANKRD35, LIPK, PLA2G4F,
IFFO2, ZNF750, PERP, HOXC13-AS, COL17A1, LCE2B, FLG2, PKP1, CYP4F22, IGFL3, TFAP2A, DSP, ETV3, HOPX, CERS3, KLK7, LCE1C, IL36B, DSC3, CAMSAP3, SLC46A2, IL20RB, PARD6G, LCE1A, SPPL3,
LCE1B, PLA2G4E, SDR42E1, SERPINB5, NECTIN4, EXPH5, BNIPL, LAMB4, IL36RN, SPTLC3, FLG, LYPD6B, DEGS2, RORA, EDDM13, EPHX3, LRP4-AS1, LCE6A, KRT23, GAL3ST4, FGF22, TRIM35, LCE2C, SACK1C, LINC00640,
KLF4, RAPGEFL1, KLRF2, PNPLA1, LRIT2, SPTSSB, NLRP10, PPP1R13L, RAB40C, CDHR1, KRT77, TP63, TRIM29, ACAD9, ACVR2A, ATP6V1C2, HR, TNS4, SMAD5-AS1, SACK1B, AHNAK2, WNT3, SACK1G, SLC10A6, TMEM86A,
JUP, MYCL, CAPNS2, TREX2, LCE1F, BICD2, SERPINB12, EPHB6, LCE5A, PLA2G2F, LINC01805, GJB5, KRT14, LCE2D, IDE, TET3, ZNF385A, LINC00681, UGT3A2, IL36R, IGFL2, PGLYRP3, IRF6, CENPP, TFAP2C,
IL38, FAM110A, LINC01550, C3orf52, LCE4A, CARD14, SP6, OVOL1-AS1, RALBP1, LAMTOR4, C6orf15, MLIP-IT1, BCL11B, EPHB3, MLANA, CD207, ACVR1B, CD1A, PGLYRP4, LCE2A, CASZ1, LINC01254, IL17RE, C2CD4D, CDX4,
DAPL1, CWH43, CARD18, WNT7B, RDH13, TYR, NR1D1, PLA2G4E-AS1, C5orf46, TRPM1, GLTP, ARHGEF5, OVCH2, DNASE1L2, OR5P3, LINC02560, CCL27, LINC01527, KRT2, PPP1R14C, LCE1D, HELT, PKP3, STARD5, OR5P2,
WNT16, CLTB, SYT8, VANGL2, TNFRSF19, LINC02067, SERPINB8, XCR1, TMEM254, RPS6KB2, EFNA4, ALDH3B2, TRPV3, ZNF57, ZNF273, SDR16C5, LCE1E, GPR87, POU3F1, SIK1, FBXO27, FBXO28, PHLDB3, RARG, SDC1,
LONRF1, REEP4, SLURP1, DCT, COL7A1, FGFR3, WNT4, CPA4, EGFR, BTBD16, PTPN13, XG, ADCK2, RAB38, INKA1, NIPAL1, EEF2K, BAIAP2, BCL11A, SPINT3, STK24, KLK11, ELL3, KLF5, VAV3,
TOP6BL, ELOVL1, PLEKHN1, SULT2B1, ANKFN1, LYPD3, IRX3, PNLIPRP3, SGPL1, SOX21, SAPCD1, GRHL2, SLC35F2, IPPK, LINC02570, IL18, NDFIP2, ARHGEF19, ANXA9, LINC00592, IRX4, PLA2G3, EVPL, SUFU, CYP27C1
